ADCK5 (aarF domain containing kinase 5)
Homo sapiens, KEA3, ARCHS4.coexp library

Content: genes co-expressed with the kinase across public RNA-seq samples

Co-expressed genes (300):
ABCA7, ABCD1, ABHD12, ABHD17A, ACADS, ACADVL, ADAM15, ADRM1, AGPAT2, AKT1, AMDHD2, ANAPC2, ANO9, AP5Z1, APH1A, ARAP1, ARFGAP1, ARHGAP4, ARHGEF1, ARHGEF16, ARL6IP4, ARRDC1, ATAD3A, ATP13A1, ATP6V0E1P2,
AUP1, AURKAIP1, BAIAP2L2, BAX, BOP1, BTBD2, CAPN1, CAPN15, CCNL2, CDC37, CDK10, CENPB, CEP131, CHMP1A, CHTF18, CLASRP, CLCN7, CLPTM1, CLTB, CLUH, COPE, CORO1B, CPSF1, CPTP, CRACR2B,
CSK, CSNK1D, CSNK1G2, CTDSP1, CYBA, D2HGDH, DCAF15, DGAT1, DGKQ, DNM2, DPP7, DUS1L, DVL1, DYNC2I2, EEF1D, EFHD2, EHBP1L1, EIF3G, ELMO3, EME2, EML3, ENGASE, EPS8L2, ERF, ESRRA,
FAAP100, FAM193B, FASTK, FBRS, FBRSL1, FBXL6, FBXW5, FLII, FPGS, GAK, GFUS, GIGYF1, GIPC1, GLI4, GNB2, GPAA1, GPS1, GRINA, GRK2, GRN, GSDMD, GTF3AP1, HAGHL, HDAC10, HGS,
HMG20B, HPDL, HSF1, HSF4, IDUA, IMPDH1, INF2, INO80E, INPPL1, INTS1, INTS11, IRF3, ISOC2, JOSD2, KIAA2013, KIFC2, KLF16, KLHL17, LENG8, LLGL2, LMAN2, LMF2, LRCH4, LRFN4, LRRC45,
LTK, LY6E, LZTR1, MAFK, MAJIN, MAN1B1, MAN2B1, MAN2C1, MAP2K2, MAP3K11, MCRIP2, MED15, MED25, MGAT4B, MIB2, MICAL1, MICALL2, MIGA2, MINK1, MLPH, MOB3C, MOGS, MROH1, MROH6, MVP,
MYO15B, MYO9B, NAGK, NAPRT, NBEAL2, NCLN, NDOR1, NELFB, NFKB2, NOP53, NOXA1, NPEPL1, NR1H2, NUCB1, OGFR, OPLAH, OSBPL7, PARP10, PCNX3, PCYT2, PFDN6, PFKL, PGAP6, PHRF1, PIEZO1,
PILRB, PKN1, PKP3, PLCB3, PLEKHN1, PLXNB2, PNPLA6, POLD1, POLRMT, PPP1R12C, PPP1R16A, PPP4C, PPP6R1, PPP6R2, PRKCSH, RAB1B, RAB35, RAB5C, RABL6, RALY, RASSF7, RAVER1, RBCK1, RECQL4, REEP4,
REXO1, REXO1L4P, RFNG, RHOT2, RHPN1, RNF126, RNF167, RNH1, RPL28, RPL8, RPS6KA1, RPS6KA4, RPUSD1, RTEL1, SACK1H, SART1, SBF1, SBNO2, SCAF1, SCO2, SCRIB, SCYL1, SDF4, SELENOO, SEPTIN9,
SF3A2, SGSM2, SH3BP1, SH3GLB2, SHKBP1, SIPA1, SIRT6, SIRT7, SKIC2, SLC16A3, SLC25A10, SLC27A4, SLC2A4RG, SLC38A10, SLC39A13, SLC4A2, SLC52A2, SLC75A1, SMARCD2, SNRNP70, SREBF1, SRRT, SSBP4, SSH3, STAT6,
STK11, STX10, STXBP2, SYMPK, SYNGR2, TAF1C, TAOK2, TBC1D9B, TCF25, TCIRG1, TELO2, TEPSIN, TMC6, TMEM259, TMUB1, TNFRSF14, TONSL, TP53I13, TPD52L2, TPRN, TRABD, TRAF7, TRIM28, TRMT2A, TRMT61A,
TSPO, TYK2, TYMP, U2AF2, ULK1, UNC93B1, UPF1, USF2, VPS51, WASH2P, WASH3P, WASH6P, WDR24, WDR81, XAB2, ZBTB7B, ZC3H3, ZDHHC12, ZDHHC8, ZFTRAF1, ZMIZ2, ZNF316, ZNF787, ZNF865, ZSWIM8
